# Cowpox virus CPXV215 Protein (gene: CPXV215 CDS)

Organism: Homo sapiens
Source: Enrichr library Virus-Host PPI P-HIPSTer 2020
Set type: human proteins that interact, or are predicted to interact, with a virus or viral protein
Resource: http://phipster.org/

Genes (217):
ABTB1 ABTB2 ABTB3 APP ARHGEF4 ATRNL1 BACH1 BACH2 BAG3 BCL6 BCL6B BRCA1 BTBD1 BTBD16 BTBD17 BTBD18 BTBD19 BTBD2 BTBD3 BTBD6 BTBD7 BTBD8 BTBD9 CCIN CD8A
CUL1 DTX3 ENC1 EP300 ESR1 EZR FBXO11 FBXO42 FBXO6 FN1 GAN GMCL1 GMCL2 GRB2 GSK3B GZF1 HCFC1 HCFC2 HIC1 HIC2 HSPA5 HSPA8 IBTK ISG15 ITGA4
IVNS1ABP KBTBD11 KBTBD12 KBTBD13 KBTBD2 KBTBD3 KBTBD4 KBTBD6 KBTBD7 KBTBD8 KCNA6 KCNC1 KCNC4 KCNF1 KCNG2 KCNG4 KCNRG KCTD10 KCTD12 KCTD13 KCTD14 KCTD19 KCTD21 KCTD3 KCTD4
KCTD6 KCTD7 KCTD8 KCTD9 KEAP1 KLHDC1 KLHDC10 KLHDC2 KLHDC3 KLHDC4 KLHDC8A KLHDC8B KLHL1 KLHL10 KLHL11 KLHL12 KLHL13 KLHL14 KLHL15 KLHL17 KLHL18 KLHL2 KLHL20 KLHL21 KLHL22
KLHL23 KLHL24 KLHL25 KLHL26 KLHL27 KLHL28 KLHL29 KLHL3 KLHL30 KLHL31 KLHL32 KLHL33 KLHL34 KLHL35 KLHL36 KLHL38 KLHL4 KLHL40 KLHL41 KLHL42 KLHL5 KLHL6 KLHL7 KLHL8 KLHL9
LGALS3BP LZTR1 MEGF8 MKLN1 MSN MYNN NACC1 NACC2 NEDD8 PATZ1 PFAS RABEPK RAD23B RB1 RBL1 RBL2 RCBTB1 RCBTB2 RHOBTB1 RHOBTB2 RHOBTB3 SANBR SFN SHKBP1 SKP1
SKP2 SLX4 SPOP SPOPL SQSTM1 SRC SRPK2 STAT1 STAT3 SUMO1 SUMO2 TARS1 TNFAIP1 TRIM28 UBC UBD VARS1 VCAM1 VHL VHLL YWHAB YWHAE YWHAG YWHAH YWHAQ
YWHAZ ZBTB1 ZBTB11 ZBTB12 ZBTB14 ZBTB16 ZBTB17 ZBTB18 ZBTB2 ZBTB20 ZBTB21 ZBTB22 ZBTB24 ZBTB25 ZBTB26 ZBTB3 ZBTB32 ZBTB33 ZBTB34 ZBTB35 ZBTB37 ZBTB38 ZBTB39 ZBTB4 ZBTB40
ZBTB41 ZBTB42 ZBTB43 ZBTB44 ZBTB45 ZBTB46 ZBTB47 ZBTB48 ZBTB49 ZBTB5 ZBTB6 ZBTB7A ZBTB7B ZBTB7C ZBTB8A ZBTB8B ZBTB9
